Organism: Homo sapiens
Source: miEAA, GO Annotations indirect mature

microRNAs (4):
- hsa-let-7c-5p
- hsa-miR-17-5p
- hsa-miR-25-3p
- hsa-miR-335-5p

microRNA set: establishment of protein localization to endoplasmic reticulum (GO:0072599)
